Organism: Homo sapiens
Source: DSigDB
Evidence: text mining of abstracts

Genes named with it (1):
- HSD17B4 (hydroxysteroid 17-beta dehydrogenase 4): PMID 22596061, 21869524, 20060561, 23376522, 24374129, 20943251

Compound: chloral hydrate
